# catabolic process

Organism: Xenopus tropicalis
Source: Gene Ontology annotations
Aspect: biological process
Further genes annotated only to more specific terms: 1084
Evidence codes: IBA biological aspect of ancestor

A cellular process consisting of the biochemical pathways by which a living organism breaks down substances. This includes the breakdown of carbon compounds with the liberation of energy for use by the cell or organism.

Genes annotated directly (1):
- pm20d1 (peptidase M20 domain containing 1): involved in, IBA

Identifier: GO:0009056
Synonyms: breakdown of chemical; breakdown of molecule; breakdown of substance; catabolism; cellular breakdown; cellular catabolism
Parent terms: is a metabolic process
Child terms with annotated genes: allantoin catabolic process (2); acetylcholine catabolic process (4); autophagy (103); macromolecule catabolic process (566); amino acid catabolic process (66); nucleoside triphosphate catabolic process (5); deoxyribonucleotide catabolic process (2); amine catabolic process (12); lipid catabolic process (161); carbohydrate catabolic process (65); phenol-containing compound catabolic process (9); collagen catabolic process (29); tetrapyrrole catabolic process (3); nucleobase-containing compound catabolic process (182); xenobiotic catabolic process (1); modified amino acid catabolic process (19); indole-containing compound catabolic process (6); hormone catabolic process (3); pteridine-containing compound catabolic process (3); hydrogen peroxide catabolic process (10); peptide catabolic process (10); sulfur compound catabolic process (14); small molecule catabolic process (184); nucleobase catabolic process (8); aldehyde catabolic process (10); organophosphate catabolic process (90); imidazole-containing compound catabolic process (6); purine-containing compound catabolic process (61); pyridine-containing compound catabolic process (28); pyrimidine-containing compound catabolic process (11); hydrocarbon catabolic process (3); amyloid-beta clearance by cellular catabolic process (2); carbohydrate derivative catabolic process (113); primary amino compound catabolic process (3); lactone catabolic process (1)
